Organism: Canis lupus familiaris
Source: Gene Ontology annotations
Aspect: biological process
Evidence codes: IBA biological aspect of ancestor; IEA electronic annotation

Genes annotated directly (2):
- TEX14: involved in, IEA; IBA
- LOC100684931: involved in, IEA; IBA

GO term: intercellular bridge organization
A process that is carried out at the cellular level which results in the assembly, arrangement of constituent parts, or disassembly of the intracellular bridge. An intracellular bridge is a direct link between the cytoplasms of sister cells that allows cells to communicate with one another.
Identifier: GO:0043063
Synonyms: intercellular bridge organisation
Parent terms: is a extracellular structure organization
